Organism: Rattus norvegicus
Source: Rat Genome Database disease ontology annotations
Evidence codes: ISO sequence orthology

Genes annotated directly (2):
- Emd (emerin): ISO from ClinVar PMID:25741868
- Fhl1 (four and a half LIM domains 1): ISO from OMIM; ISO from ClinVar PMID:16199547

Disease: X-linked Emery-Dreifuss muscular dystrophy 6
An Emery-Dreifuss muscular dystrophy that has material basis in an X-linked recessive mutation of the FHL1 gene on chromosome Xq26.3.
Identifier: DOID:0070251
Synonyms: EDMD6; Emery-Dreifuss muscular dystrophy 6; X-Linked Myopathy with Postural Muscle Atrophy; XMPMA
Parent terms: is a X-linked recessive disease; is a Emery-Dreifuss muscular dystrophy
